# SGCA

Organism: Homo sapiens
Source: miEAA, NPInter mature

microRNAs (11):
- hsa-miR-216a-3p
- hsa-miR-29a-3p
- hsa-miR-29b-2-5p
- hsa-miR-29c-3p
- hsa-miR-3065-3p
- hsa-miR-320a-3p
- hsa-miR-320b
- hsa-miR-320c
- hsa-miR-320d
- hsa-miR-508-3p
- hsa-miR-766-3p
